TCF15 (Homo sapiens): relations recorded in curated interaction databases

TCF15 interacts with APPBP2 (BioGRID) [PMID 33961781]; AS3MT (BioGRID) [PMID 33961781]; C1QBP (BioGRID) [PMID 33961781]; FAT3 (BioGRID) [PMID 33961781]; FAT4 (BioGRID) [PMID 33961781]; HSPA5 (IntAct/BioGRID) [PMID 30021884]; RAD21 (BioGRID) [PMID 22145905]; RUNX2 (BioGRID) [PMID 33961781]; SPATA33 (BioGRID) [PMID 33961781]; TCF12 (BioGRID) [PMID 33961781]; TCF3 (BioGRID) [PMID 33961781]; TCF4 (BioGRID) [PMID 33961781].